# MRPS18C

Organism: Homo sapiens
Source: miEAA, miRTarBase mature

microRNAs (5):
hsa-miR-335-3p hsa-miR-513a-3p hsa-miR-513c-3p hsa-miR-495-5p hsa-miR-382-5p
